PMC2770326__F2
Homo sapiens, Harmonizome dataset PFOCR Pathway Figure Associations 2023

Mammalian sialic acid metabolism (Pathway Figure Optical Character Recognition, )

Study: PMC2770326
Link: https://pfocr.wikipathways.org/figures/PMC2770326__F2.html
Set type: pathway

Genes (29):
CMAS, GNE, GNPNAT1, KL, NANP, NANS, NEU1, NEU2, NEU3, NEU4, PGM3, ST3GAL1, ST3GAL2, ST3GAL3, ST3GAL4, ST3GAL6, ST6GAL1, ST6GAL2, ST6GALNAC2, ST6GALNAC3, ST6GALNAC4, ST6GALNAC5, ST8SIA1, ST8SIA2, ST8SIA3,
ST8SIA4, ST8SIA5, ST8SIA6, UAP1
